Organism: Homo sapiens
Source: Enrichr library lncHUB lncRNA Co-Expression
Set type: genes whose expression correlates most with the named gene across public RNA-seq samples
Resource: https://amp.pharm.mssm.edu/lnchub/

Genes (100):
- ACIN1 (apoptotic chromatin condensation inducer 1)
- AGAP4 (ArfGAP with GTPase domain, ankyrin repeat and PH domain 4)
- AGAP5 (ArfGAP with GTPase domain, ankyrin repeat and PH domain 5)
- AGAP6 (ArfGAP with GTPase domain, ankyrin repeat and PH domain 6)
- AKAP17A (A-kinase anchoring protein 17A)
- ALKBH6 (alkB homolog 6, nucleotide demethylase)
- AMIGO3 (adhesion molecule with Ig like domain 3)
- ARL17A (ARF like GTPase 17A)
- ARL17B (ARF like GTPase 17B)
- ASB16 (ankyrin repeat and SOCS box containing 16)
- ATXN2L (ataxin 2 like)
- BORCS8 (BLOC-1 related complex subunit 8)
- C14orf93 (chromosome 14 open reading frame 93)
- C21orf58 (chromosome 21 open reading frame 58)
- C3orf62 (chromosome 3 open reading frame 62)
- CCDC57 (coiled-coil domain containing 57)
- CDAN1 (codanin 1)
- CDK5RAP3 (CDK5 regulatory subunit associated protein 3)
- CFAP119 (cilia and flagella associated protein 119)
- CHKB-CPT1B (CHKB-CPT1B readthrough (NMD candidate))
- CLASRP (CLK4 associating serine/arginine rich protein)
- CLK2 (CDC like kinase 2)
- CUL9 (cullin 9)
- CYBC1 (cytochrome b-245 chaperone 1)
- D2HGDH (D-2-hydroxyglutarate dehydrogenase)
- DBF4B (DBF4B-CDC7 kinase regulatory subunit)
- DDX39B (DExD-box helicase 39B)
- DUSP28 (dual specificity phosphatase 28)
- E4F1 (E4F transcription factor 1)
- EME2 (essential meiotic structure-specific endonuclease subunit 2)
- FAAP100 (FA core complex associated protein 100)
- FAM193B (family with sequence similarity 193 member B)
- FAM229A (family with sequence similarity 229 member A)
- FBF1 (Fas binding factor 1)
- GGA3 (golgi associated, gamma adaptin ear containing, ARF binding protein 3)
- HDAC10 (histone deacetylase 10)
- HEMK1 (HemK methyltransferase 1, mitochondrial release factors N(5)-glutamine)
- HEXD (hexosaminidase D)
- HGS (hepatocyte growth factor-regulated tyrosine kinase substrate)
- IDUA (alpha-L-iduronidase)
- INO80E (INO80 complex subunit E)
- INTS3 (integrator complex subunit 3)
- IQCC (IQ motif containing C)
- KMT5C (lysine methyltransferase 5C)
- LENG8 (leukocyte receptor cluster member 8)
- LRRC37A (leucine rich repeat containing 37A)
- LRRC37A2 (leucine rich repeat containing 37 member A2)
- LUC7L3 (LUC7 like 3 pre-mRNA splicing factor)
- LY6G5B (lymphocyte antigen 6 family member G5B)
- METTL22 (methyltransferase 22, Kin17 lysine)
- MSH5 (mutS homolog 5)
- MSH5-SAPCD1 (MSH5-SAPCD1 readthrough (NMD candidate))
- MZF1 (myeloid zinc finger 1)
- NAA80 (N-alpha-acetyltransferase 80, NatH catalytic subunit)
- NPIPA2 (nuclear pore complex interacting protein family member A2)
- NPIPB11 (nuclear pore complex interacting protein family member B11)
- NPIPB12 (nuclear pore complex interacting protein family member B12)
- NPIPB13 (nuclear pore complex interacting protein family, member B13)
- NPIPB2 (nuclear pore complex interacting protein family member B2)
- NPIPB3 (nuclear pore complex interacting protein family member B3)
- NPIPB4 (nuclear pore complex interacting protein family member B4)
- NPIPB5 (nuclear pore complex interacting protein family member B5)
- NPIPB6 (nuclear pore complex interacting protein family member B6)
- NPIPB7 (nuclear pore complex interacting protein family member B7)
- NPIPB8 (nuclear pore complex interacting protein family member B8)
- NPIPB9 (nuclear pore complex interacting protein family member B9)
- NXF1 (nuclear RNA export factor 1)
- OXLD1 (oxidoreductase like domain containing 1)
- PABPN1 (poly(A) binding protein nuclear 1)
- PHKG2 (phosphorylase kinase catalytic subunit gamma 2)
- PIDD1 (p53-induced death domain protein 1)
- PILRB (paired immunoglobin like type 2 receptor beta)
- POLG2 (DNA polymerase gamma 2, accessory subunit)
- PRR14 (proline rich 14)
- QTGAL (queuosine-tRNA galactosyltransferase)
- RBM14 (RNA binding motif protein 14)
- RECQL5 (RecQ like helicase 5)
- SFI1 (SFI1 centrin binding protein)
- SPPL2B (signal peptide peptidase like 2B)
- STRADA (STE20 related adaptor alpha)
- TEPSIN (TEPSIN adaptor related protein complex 4 accessory protein)
- TMUB2 (transmembrane and ubiquitin like domain containing 2)
- TOP3B (DNA topoisomerase III beta)
- TRIM45 (tripartite motif containing 45)
- TRIM73 (tripartite motif containing 73)
- TSSK3 (testis specific serine kinase 3)
- TTLL3 (tubulin tyrosine ligase like 3)
- TYK2 (tyrosine kinase 2)
- UNK (unk zinc finger)
- VMAC (vimentin type intermediate filament associated coiled-coil protein)
- WDR90 (WD repeat domain 90)
- YJU2B (YJU2 splicing factor homolog B)
- ZBTB48 (zinc finger and BTB domain containing 48)
- ZNF446 (zinc finger protein 446)
- ZNF497 (zinc finger protein 497)
- ZNF500 (zinc finger protein 500)
- ZNF580 (zinc finger protein 580)
- ZNF692 (zinc finger protein 692)
- ZNF76 (zinc finger protein 76)
- ZNF785 (zinc finger protein 785)

Set: ASB16-AS1
